delta(3)-delta(2)-enoyl-CoA isomerase activity
Escherichia coli K-12, Gene Ontology annotations

Catalysis of the reactions: a (3Z)-enoyl-CoA = a 4-saturated (2E)-enoyl-CoA or a (3E)-enoyl-CoA = a 4-saturated (2E)-enoyl-CoA.

Identifier: GO:0004165
Synonyms: delta3-cis-delta2-trans-enoyl-CoA isomerase; delta3-delta2 enoyl-CoA isomerase activity
Parent terms: is a intramolecular oxidoreductase activity, transposing C=C bonds
Aspect: molecular function
Evidence codes: IDA direct assay; IEA electronic annotation

Genes annotated directly (1):
- fadB (multifunctional enoyl-CoA hydratase, 3-hydroxyacyl-CoA epimerase, Delta(3)-cis- Delta(2)-trans-enoyl-CoA isomerase, L-3-hydroxyacyl-CoA dehydrogenase): enables, IDA PMID:368024; IDA PMID:8454629; IEA

Complexes and other annotated entities (1):
- fadBA fatty acid oxidation complex, aerobic conditions: enables, IDA PMID:368024
